MP_INCREASED_INTERFERON_TYPE_I_SECRETION
Mus musculus, MSigDB 2026.2.Mm, Mammalian Phenotype Ontology

increase in the production or release of any of the cytokines that bind to the IFN-alpha receptor (IFNAR) complex, a heterodimer of IFNAR1 and IFNAR2 chains, and fulfill key functions in anti-viral immunity

Exact source: MP:0031705

Members (25):
Nlrx1, Inpp5d, Dhx58, Pycard, Ube2s, Ticam1, Trim8, Ddx46, Usp49, Cpsf6, Rnf122, Khsrp, Trim13, Tank, Ptgs2os, Itgb2, Trim29, Otud3, Rnf39, Rnf115, Aim2, Ccdc50, Unc93b1, Atg9a, Ddx19b
